Organism: Homo sapiens
Source: DisGeNET, all sources
Class: Disease or Syndrome

Score 0.3 or more (3):
- IL2 (interleukin 2)
- IFNG (interferon gamma)
- IFNA1 (interferon alpha 1)

Score 0.1 to 0.3 (26):
TNF HLA-B DDR1 CCR5 GABBR1 ITIH4 CXCL12 TNXB TP53 DGKI HCP5 ERVW-1 POLR1H SNHG32 RNF39 OR5V1 OR12D3 PARD3B PSORS1C1 HCG18 HCG17 CCR2 ERVK-20 ERVK-18 LINC02571
ERVK-32

Score below 0.1, mostly text-mined (214):
CXCR4, IL10, TAT, CD9, IL6, S100B, TMED2, TPPP, CHP1, ERVK-6, NRSN1, H3P19, HLA-A, CCL5, IL1B, MYC, CCL2, PDLIM7, BCL6, CD4, MBL2, ADA, APOE, FAS, B2M,
BCL2, DHFR, F3, FCGR3A, GC, IL1A, IL4, IL7, IL15, CXCL10, ABCB1, CCL3L1, TRBV20OR9-2, TLR4, CXCR6, ARC, APOBEC3G, GPAT3, NAT2, APP, FASLG, AR, ATM, ATP6V1E1, BAX,
BCHE, BMP1, BST2, C3, C4BPA, CD14, TNFRSF8, CD34, CD38, ENTPD1, CD40, CDKN2B, CCR8, CR2, CRK, CRP, MAPK14, CX3CR1, CYP2D6, CYP27B1, DHPS, DUSP5, EPO, F9, FCGR3B,
FGF1, FGF2, FGF3, FGF5, FUT1, MSTN, GFAP, GPI, NR3C1, HIF1A, HLA-C, HLA-DRB1, HLA-G, HSP90AA1, HSPD1, ICAM1, IFNB1, IGF1, IL1RN, IL5, IL7R, CXCL8, IL12B, IL16, IL17A,
IL18, INSRR, LDLR, LGALS1, LRP1, LSAMP, CYP4F3, SMAD3, MBP, MMP2, MMP9, MST1R, MT-CYB, MYD88, NFKB1, YBX1, OPRM1, OSM, PAK2, PIN1, PLAUR, PLK1, PML, PRCP, MAPK1,
PRNP, PSMD8, PTEN, PTN, RAF1, RBL2, RELA, CCL3, CCL4, CCL18, CXCL11, SFTPD, SOD1, SP1, STAT3, SYT1, TAC1, TAP2, TRG, PRDX2, TGM2, THBS1, TIA1, TIMP1, UNG,
VDR, VEGFA, AIMP2, SOCS1, TNFSF10, ARHGEF7, SPAG9, GRAP2, ENTPD4, SLK, ABCB6, ACTR2, MRPL28, AHSA1, SUB1, ZHX2, ANGPTL2, CA14, PLA2G15, RNF19A, POLDIP2, LAMP3, IGHV3-75, NXT1, CD209,
ASCC1, TLR7, RTEL1, TLR9, DNAJB12, PGPEP1, DNAI7, USE1, ACSS2, AICDA, INTS2, IL21, GORASP1, WNK1, CARD14, LAS1L, JAM3, ACCS, NAF1, TBATA, NCR3, CLEC9A, C6orf120, MIR150, ERVK-7,
MIR375, MIR146B, ERVK-8, CD24, MICA, ERVK-10, ERVK-9, ERVK-21, ERVK-25, ERVK-24, ERVK-19, LOC107987479, H3P9, H3P40

Disease: Acquired Immunodeficiency Syndrome
UMLS: C0001175
